Organism: Homo sapiens
Source: Enrichr library CellMarker 2024
Set type: marker genes of a cell type
Resource: http://bio-bigdata.hrbmu.edu.cn/CellMarker/

Genes (31):
- CKS2 (CDC28 protein kinase regulatory subunit 2)
- CXCR4 (C-X-C motif chemokine receptor 4)
- DLX1 (distal-less homeobox 1)
- DLX2 (distal-less homeobox 2)
- DLX5 (distal-less homeobox 5)
- ERBB4 (erb-b2 receptor tyrosine kinase 4)
- FDFT1 (farnesyl-diphosphate farnesyltransferase 1)
- GAD1 (glutamate decarboxylase 1)
- GAD2 (glutamate decarboxylase 2)
- GNG5 (G protein subunit gamma 5)
- HMGB2 (high mobility group box 2)
- IGFBPL1 (insulin like growth factor binding protein like 1)
- INA (internexin neuronal intermediate filament protein alpha)
- LDHA (lactate dehydrogenase A)
- LHX6 (LIM homeobox 6)
- MAF (MAF bZIP transcription factor)
- MDK (midkine)
- MEF2C (myocyte enhancer factor 2C)
- NEUROD1 (neuronal differentiation 1)
- NEUROD6 (neuronal differentiation 6)
- NRXN3 (neurexin 3)
- PDE4DIP (phosphodiesterase 4D interacting protein)
- PHLDA1 (pleckstrin homology like domain family A member 1)
- PLS3 (plastin 3)
- PPP1R17 (protein phosphatase 1 regulatory subunit 17)
- PTPRZ1 (protein tyrosine phosphatase receptor type Z1)
- PTTG1 (PTTG1 regulator of sister chromatid separation, securin)
- UBA2 (ubiquitin like modifier activating enzyme 2)
- UBE2C (ubiquitin conjugating enzyme E2 C)
- UBE2T (ubiquitin conjugating enzyme E2 T)
- VIM (vimentin)

Set: Interneuron Embryonic Prefrontal Cortex Human
